AP2A2
Homo sapiens, Harmonizome dataset Pathway Commons Protein-Protein Interactions

adaptor-related protein complex 2, alpha 2 subunit.  (NCBI Entrez Gene Database, 161)

Link: http://www.ncbi.nlm.nih.gov/gene/161
Set type: interacting protein
Association: protein-protein associations from low-throughput or high-throughput protein-protein interaction data
Measurement: association by data aggregation

Genes (1171):
PRMT1, KRT2, NHP2, ARL2, PSMA5, SCYL1, SEC61G, CBX3, PELP1, POLR1A, TSC1, ERGIC1, ITGA2, AGK, AP1S1, CAMK2D, SPIN3, BLOC1S4, BZW1, CSNK2B, TAGLN2, NDUFA5, SRPK2, PIP, PHACTR4,
PICK1, GPRC5A, YWHAZ, XRCC6, SEPTIN2, ILK, SSR1, MYL12B, MVB12A, KRT5, CPLX1, MOGS, ALDOA, SRP72, RPL6, RAE1, GOLGA7, PPP6C, UBASH3B, SPTAN1, AP3M1, POLR2E, SF3B1, TAOK3, MYL4,
PSMA2, PSMA6, HOOK2, UNC93B1, RPL12, CPSF6, NAPA, STX7, GRB2, SNF8, NUP205, CENPF, GTPBP4, RPS6KA3, HNRNPF, CORO1B, AP3B1, DDX6, SCRIB, DOCK5, EXOC4, SNRPE, PAFAH1B2, MASP1, STON2,
LRP11, SF3A3, EXOC5, DDX1, GAPDH, COMT, ATP6V1A, TUBB2A, PRP4K, MYH10, PTGES2, PPT1, RAB9A, FDFT1, NOP10, FARSB, PRDX3, NUCLEOLIN, HIP1, TUBA4A, RAB20, GRIA1, SRSF1, TCOF1, GBF1,
MAP3K14, GAPVD1, GTPBP1, PLEKHF2, ESYT1, SMC1A, PTK2B, IRF9, RINT1, SNX5, SPC25, SNX3, CALR, VAC14, ARL8B, TOMM34, ANXA2, KPNB1, DYNC1LI2, CTSA, EPB41L2, ELAVL1, YTHDF2, NONO, DTYMK,
SYNCRIP, IGF2R, TFRC, MCM3, EEF1A2, RPL13A, SEC61A1, MCAM, ITGB4, G6PD, H2AC21, HNRNPH2, SNRPD1, VPS13A, TPM3, MAPK8, SEC31A, FEN1, PHLDA1, NACA, SEPTIN11, ARHGEF6, TUBA1C, CDC42BPG, NRAS,
YWHAG, XPO7, RAB8A, CAD, RANBP1, TAP2, RANGAP1, PSMG2, SYNGR2, ITGB1, ANAPC7, AURKA, YWHAH, EIF4B, SNX8, SH3BP1, WDFY3, CAP1, RAB12, MYOF, RAB5C, ARF1, EMG1, HDAC1, RPS24,
SF3B2, SEPTIN10, GSTK1, HSPA6, WEE1, HSPG2, SRRM2, RPS10, VPS51, CDC42, VPS11, RAB1A, NOLC1, PPP2CA, RAB15, RPL19, UBC, DGKZ, STX3, TMOD3, PFKP, CST4, MRPS34, ZYX, STK39,
FLNA, SCAMP3, PAICS, GSK3B, SNRNP70, CHP1, BAIAP2, SYNJ2BP, ADD1, ATR, DNAJA2, GSN, SNRPA, KLC4, RPL35A, SNX17, RAB2A, BZW2, G3BP1, CISD2, RAB43, RPL15, FLNB, CDH1, CIB1,
SUMO2, COG4, EPS15L1, EIF5B, ARRB1, SRP14, ANO5, ACOT9, AP3S1, OXSR1, VSNL1, ARRB2, ARAF, CDK7, ITGA5, CLTC, MAD2L1, KRT36, RRAS, CCNT1, PSMD11, RBM10, EPCAM, PDE4D, RHOA,
SORBS1, ARHGAP18, GNAI3, VPS33A, ILF3, CORO1C, EGFR, PRSS3, ACTN4, AHNAK, HSPB1, EIF4A1, BCAP31, MOB1A, VPS4B, CNOT1, NF2, GSTO1, NPM1, SNX12, ECSIT, MCM6, ITGAV, RPL31, CDC42BPB,
PSTPIP2, GBE1, SLK, SH3GL2, SYK, ERGIC2, ARMC8, MAP2K2, TBC1D9B, RBM25, TUBB3, CD44, TNK1, PSEN1, USP9X, COPE, OSBPL11, APPL2, CAPZB, MAP4, USP9Y, ENO1, HSPA2, H1-2, MRPS23,
RTCB, RAB13, BMP2K, H2AZ2, ROR1, TBC1D17, CRK, UBQLN2, ATP6V1C2, ACTBL2, ENGASE, STOM, KRT31, RPL4, NAPG, WNT5A, RPL18, FLOT1, ABI1, RIC8A, PPM1A, MDN1, ANXA7, BCR, H2BC11,
LYN, SEPTIN8, USP39, DLD, EIF3B, SLC1A5, EFTUD2, GOLPH3L, PRKAG1, DUSP3, NSF, CLIC2, CDCP1, AP1B1, RPS25, GBA1, SOS1, ACTN1, SLC2A1, HOOK1, SSBP1, NKIRAS2, DYNLL1, RPL22, ACTG1,
RPL27A, TUBA3C, ARL15, PSMB3, NDUFA2, SH3GLB1, COPB1, CDK5, ADRM1, NCBP1, PABPC1, MIF, MAP1S, ITGB5, SDF4, SMC3, AFDN, SACM1L, KRT18, PICALM, CCT4, RAC2, MOSPD2, CASK, RPL11,
USO1, KNTC1, ARF4, ELMO3, PTK2, PITPNM1, PACSIN2, PIK3R4, VCL, SEC23B, NUP210, DDX3X, STARD7, CHEK1, MCCC2, WASHC4, CSNK2A1, TGM2, MAP2K3, NEDD1, MYL12A, KLC1, XPO4, SMC4, CACYBP,
FERMT3, CPNE1, RPL14, BSN, RPS26P11, HACL2, PITPNB, PSMB5, HMGA1, STAT6, RBX1, NAP1L4, POLR2C, RAB11A, ARHGEF1, PRDX6, QKI, SCARB2, RPA3, YBX1, PPP2R1A, SNX15, HNRNPM, RAB3GAP2, WASHC5,
AP2S1, MTOR, RAB35, PAK5, ARHGEF10L, TERF2, MYL6, SNTB2, PKM, DNAJC6, PRKCB, LIN7C, VPS36, PDAP1, CSNK1D, PPIA, STAT5B, ALDH1B1, EHD4, DGKE, PSMC6, PRKAB1, RPS6KA1, GMPS, PTPN12,
RPS7, HNRNPD, GNA11, MRTO4, SNX4, HNRNPK, TUBB4B, NEK9, RHOT2, ACTR3, RNH1, YIF1A, RAP2B, ZFPL1, PLIN3, COG3, RAP1GDS1, EXOC1, KIDINS220, GNAQ, PRPF4, CLPB, RHOT1, PSMB2, SLC2A14,
CLASP2, SNAP29, RPL5, MVP, SERAC1, DSTN, VPS35, CLIC5, RPL17, BCLAF1, PTPN9, LANCL1, C1QBP, STX4, APOBEC3C, ATP6V1H, TUBGCP2, EXOC2, GSTT1, NCSTN, SNX14, NAGLU, STOML2, NARS1, RAB18,
GRK5, CD63, SH2D3A, ATP6V1D, NUP155, SHC1, EXOC3, OSBPL3, PGK1, PHB1, SEPTIN9, MYO1D, SMAD2, MDH2, EIF2AK4, CDIPT, ROR2, MACF1, VIM, CDC42SE2, SEL1L, AHCY, UBE2L3, H2BC12L, ERBIN,
HNRNPA2B1, CAMK2G, UBB, RHOG, EPN1, REPS1, MUC13, COPZ1, NUMB, HLA-B, CBL, CTNND1, CAPN1, RPS15, MON2, CLTB, EZR, FIG4, PDHB, WDFY1, DDX5, ACSF2, SPRR1A, HSP90AA1, BIN1,
PDCD4, TGFBRAP1, TNFAIP8, RTRAF, LDHB, RAB6A, PHLDA3, XPOT, DHX15, SEPTIN7, TKT, ATP2A2, ARL5A, MAPKAPK2, GOLT1B, THRAP3, SKP1, H1-10, ARFGEF1, ATP5F1C, CCT2, STX17, VPS28, ACACA, HSP90AB1,
BAG2, DDX47, RPS23, AKT1, DNAJB1, DYNC1I2, STAT1, YES1, AARS1, RPS19, SIPA1, CANX, RPS3A, VPS45, RPL8, STK38, SCYL2, SCAMP2, GART, ELP1, ITGA6, ALYREF, RPL30, RAB5B, HSPA1L,
MYO1A, ABCF1, DCTN2, IPO4, ERBB2, ST13, URGCP, GOLPH3, FNBP1L, ARHGAP1, GRIP2, RABL2A, ATP2B4, EIF3F, ROCK1, HAUS1, EXOC8, TBC1D4, ATP5F1A, SGK3, ZWILCH, STEAP3, ATP6V1E1, JAK1, TRAPPC5,
BROX, MYL6B, SCFD2, RAB21, AP2B1, EPB41L1, TTLL12, AP2A1, TRAPPC3, GOPC, LSM12, CTNNB1, TXLNA, TSG101, MET, GRIA2, TM9SF1, ARHGAP17, MX1, PMF1, STAT3, VAPA, ARFRP1, RUVBL2, H2AC1,
MYO1C, LEO1, MAP2K4, HDAC2, WASF2, SPTBN1, RALB, OSBPL8, GRIP1, HNRNPH1, PUF60, CAB39, GADD45GIP1, SUB1, H1-1, RPA2, SEC24C, TRIO, HSPA1B, RDX, ANXA11, RPL21, VAPB, PRPF19, PDS5A,
H2AX, SNX9, SAR1A, COPG2, SNX13, SPTA1, KLC2, FCHO2, ARHGEF26, GDI2, CDC23, SEC24B, CDK1, ERH, DOP1B, SLC25A3, ARHGAP8, SNX2, SAG, ACTC1, FLOT2, RPL35, RAB7A, EEF1B2, ANXA4,
ESYT2, RBM12, RAB11B, PHKA2, CCT5, NECAP1, MAPK1, NOP58, ARHGEF2, COBLL1, NCAPG, STAM, RMND1, RAB25, ARHGEF5, RPLP0, GOLIM4, GAR1, ARAP3, PHGDH, FN1, PTPN1, PITPNA, VASP, CSN2,
ACOT13, SEC22B, CALM1, PPID, DTNBP1, DIAPH1, SNX27, TLN1, NOP56, SHD, IDI1, SNAP91, MYOCD, USP15, RALY, FGD3, HSPH1, IGF2BP3, NUDC, TRIM28, DBR1, AGR2, ARCN1, SLC25A1, PDS5B,
MPP1, YWHAE, MALT1, DNM1, CLTA, GOSR1, LPCAT2, KANK2, LCP1, PLCB3, HSPA9, STX18, IPO5, CUX1, EXPH5, MCM2, IQGAP1, CLN5, PRKAR2A, PRKAA1, TBC1D15, RB1, RBBP4, HIP1R, CFL1,
MYH9, H1-5, PRDX1, NAA15, BAG6, RPL23A, PRKCD, MYH14, EHD1, ERBB3, CDK4, PTGES3, ANKRD28, CTNNA1, UBE2N, BLOC1S2, BNIP1, RPS26, EIF5, AIMP2, SDCBP, AMPH, NEK6, BLOC1S1, SFN,
TUBB6, VAMP3, LDHA, SUSD1, NDUFV2, RAB5A, KARS1, TTC9C, GLUD1, SH3GLB2, CDK13, VPS16, SIGMAR1, PTPRF, PPM1B, RPL24, APOL2, MRPS6, CSTA, HMGB2, LSG1, TBC1D1, VRK1, SFPQ, SFT2D2,
CHUK, TAP1, SNX1, ZRANB2, TMPO, CPSF7, DYNC1LI1, ARF6, STIP1, TTC19, ANXA9, RALA, MRPL13, ACLY, RHOC, NIBAN2, MAPK14, RPLP1, COL17A1, HAX1, HTT, LRRC59, RPS4X, NF1, TJP2,
POLR1C, FZD2, MRPS28, GET3, TRAF2, RPS17, TK1, MAP3K7, KPNA2, RAB1B, ERLIN2, TBC1D10B, CNN2, WASH2P, RCC2, ARHGEF12, VPS25, SNX7, ATP6V0C, SLC25A11, SNU13, PPP2R2A, SNRPD3, EIF4H, STXBP2,
PPP6R3, AP2M1, COPB2, YWHAB, PDZD8, EPHB2, SND1, RPL29, LIMS1, EIF2S3, RPLP2, LASP1, RALBP1, GM2A, KIF11, NAAA, ARPC3, HNRNPL, GOSR2, EPB41, DAB2, MAPRE1, MOB1B, PSMB1, SERPINH1,
SRSF3, SUPT5H, ACSL3, ACAP2, IST1, PIK3C2A, PLEKHA1, ERRFI1, LEMD3, CSNK2A2, KRAS, PRPS2, PHLDA2, PDCD10, TELO2, NDUFS3, ITGA3, ZW10, APP, TAB1, STAT5A, ARFGEF2, EXOC7, YLPM1, PDIA6,
RCC1, GRIA4, KIF5A, SLC7A1, PDLIM5, VPS33B, DNM1L, MAPK13, RSU1, RAC1, HSPA5, PDCD5, ATP6V1B2, NAT10, PA2G4, GRIA3, IMPDH2, ABR, IGF2BP2, CAND1, PSMD13, NQO2, KIF5B, ANXA6, DIMT1,
CAPZA1, PIK3R1, NEU1, PTTG1IP, PSMG1, RPS6KA4, SLC3A2, SMAD4, ITGA4, RAP1A, CDH3, HAUS3, ANP32B, GLRX3, SNAPIN, CLCN7, TAOK1, KRT10, LAMP2, PI4KA, PLA2G4A, HNRNPA1, ACTR1A, RPS6KA5, YKT6,
FUS, PCNA, TOMM70, PCYOX1, SAR1B, ANXA1, PPP2R1B, VPS37B, AKR1C1, RPL7A, ITPK1, PPP1R9B, UBE2M, SNRPD2, FGD4, GALE, DYNLRB1, PAN2, EPB41L3, ARHGEF11, SPIN1, EIF3M, PCTP, KRT33A, SMCHD1,
AP3B2, HTATSF1, FLNC, ANKFY1, SCAMP1, SNRPB, VTA1, VPS18, RPS16, TUFM, RPL28, CSK, OSBP, CLINT1, EEF2, GALC, RIN1, YWHAQ, SELENBP1, DOCK1, FSCN1, TRAP1, RAP1B, TTI1, RHOB,
NSUN2, YTHDF1, IQGAP2, SLC30A9, BOLA2, CTNNA2, ARL6IP1, CSE1L, FAU, SRI, MAP3K1, PFKM, GPA33, AAK1, TPR, SEC61B, AKR7A2, DNAL4, PLEC, HGS, SRSF9, SSRP1, RPA1, SET, EEF1A1,
HNRNPDL, PSAP, COXFA4, SNAP23, EIF3K, SCAMP4, XPO1, QARS, ATG3, SLC2A3, RAB14, ATP5F1B, RAB11FIP5, MEA1, TFAM, STX5, TRAPPC4, ATP1A1, RACK1, MARCKS, IWS1, PRMT5, RPL10A, VPS26A, SSB,
SMAP2, CELF2, SEC16A, TMED1, PYCR1, EPS15, MSN, ECPAS, ATM, BPNT1, AP3D1, SLC7A5, HLA-A, ACTB, RPN1, KRT1, EXOC6, RPL26, XRCC5, OLA1, CUL5, XRN2, TARS1, NELL1, RAB10,
FERMT1, RPS3, CDK11A, NDUFA9, RPL36, PTP4A1, IGF2BP1, HNRNPU, RHEB, PRKDC, SERPINB4, FZD5, APOB, CHMP6, DHX30, EPB41L5, CSNK1A1L, ATP1B3, LAMTOR3, PPP1CA, U2AF1, ARHGAP21, RUFY1, DGKQ, SMAD1,
FLII, VCP, MYO6, STX12, PFKL, PIK3R2, ARPC4, PPP1R12A, RHOF, RRAS2, PGAM5, HSPA8, MAPK3, COG5, CDC37, WLS, DNM3, CKAP5, LAMP1, PLEK2, PTPN6, SGPL1, STXBP3, GRTP1, S100A9,
VPS29, USE1, CD9, PTPRD, LGALS1, VPS39, VPS52, SNX6, DDX18, SF1, KHDRBS1, CDK3, HADHA, WDR77, RPL7, LRBA, SRP68, CLNS1A, NECAP2, DNM2, HMGB1
